Organism: Mus musculus
Source: miEAA, GO Annotations indirect mature

microRNAs (15):
mmu-let-7b-5p, mmu-miR-149-5p, mmu-miR-17-5p, mmu-miR-1971, mmu-miR-1981-5p, mmu-miR-19b-3p, mmu-miR-3092-3p, mmu-miR-3110-5p, mmu-miR-324-3p, mmu-miR-5125, mmu-miR-541-5p, mmu-miR-696, mmu-miR-758-3p, mmu-miR-7b-5p, mmu-miR-9-5p

microRNA set: negative regulation of clathrin coat assembly (GO:1905444)
